appendix epididymis
Mus musculus, Alliance of Genome Resources curated wild-type expression

Identifier: EMAPA:19086
Parent terms: part of male reproductive system
Aspect: anatomical structure

Genes expressed here (3):
- Ar (androgen receptor): (TS25, RNA in situ) PMID:9533962
- Hoxd13 (homeobox D13): (TS24, RNA in situ) PMID:1685889
- Vhl (von Hippel-Lindau tumor suppressor): (TS24, RNA in situ) PMID:8521303
